Organism: Danio rerio
Source: Alliance of Genome Resources curated wild-type expression
Aspect: zebrafish anatomy

Genes expressed here (6):
- maoa (monoamine oxidase a): (Adult, RNA in situ) PMID:16917825
- pcdh19 (protocadherin 19): (Adult, RNA in situ) PMID:25612302
- ppp1r1b (protein phosphatase 1, regulatory (inhibitor) subunit 1B): (Adult, immunohistochemistry) PMID:27540357
- pvalb7 (parvalbumin 7): (Adult, immunohistochemistry) PMID:31323192
- reln (reelin): (Juvenile:Days 30-44, immunohistochemistry) PMID:31323192; (Adult, immunohistochemistry) PMID:31323192
- slc17a7a (solute carrier family 17 member 7a): (Juvenile:Days 30-44, immunohistochemistry) PMID:31323192; (Adult, immunohistochemistry) PMID:19371731; 1 more

Structure: stratum marginale
Dorsalmost layer of the tectal neuropile that  does not receive direct retinal inputs, receives axonal projections from the torus longitudinalis.
Identifier: ZFA:0001348
Synonyms: strata marginale; stratum fibrosum marginale
Parent terms: is a anatomical entity; is a portion of tissue; part of tectal neuropile
